Organism: Homo sapiens
Source: miEAA, NPInter mature

microRNAs (15):
hsa-miR-1200 hsa-miR-143-3p hsa-miR-1827 hsa-miR-186-3p hsa-miR-1972 hsa-miR-2113 hsa-miR-3065-3p hsa-miR-30c-1-3p hsa-miR-30c-2-3p hsa-miR-3177-3p hsa-miR-34b-3p hsa-miR-4253 hsa-miR-4254 hsa-miR-877-3p hsa-miR-940

microRNA set: COL18A1
